Organism: Mus musculus
Source: Gene Ontology annotations
Aspect: biological process
Evidence codes: TAS traceable author statement

Genes annotated directly (2):
- Prok2 (prokineticin 2): involved in, TAS PMID:20299672
- Pbrm1 (polybromo 1): involved in, TAS PMID:20299672

GO term: epicardium-derived cardiac endothelial cell differentiation
The process in which an epicardial cell acquires the specialized structural and/or functional features of a cardiac endothelial cell.
Identifier: GO:0003349
Parent terms: is a cardiac endothelial cell differentiation
